# proct

Organism: Caenorhabditis elegans
Source: WormBase anatomy annotations

Male proctodeum, union of intestine and vas deferens, contains copulatory spicules

Genes expressed here (1):
- lin-29 (C2H2-type domain-containing protein;Zinc finger transcription factor lin-29): WBPaper00003403

Identifier: WBbt:0004813
Parent terms: is a proctodeal cell
